Organism: Homo sapiens
Source: miEAA, miRTarBase mature

microRNAs (2):
hsa-miR-324-5p, hsa-miR-96-5p

microRNA set: PMS2
